# Gerstmann-Straussler-Scheinker syndrome

Organism: Danio rerio
Source: Alliance of Genome Resources disease annotations
Evidence codes: IEA electronic annotation

A prion disease characterized by adult onset of memory loss, dementia, ataxia, and pathologic deposition of amyloid-like plaques in the brain.

Associated genes (2):
- prnpa (prion protein a (Kanno blood group)): implicated via orthology, IEA based on PRNP (Hsa), Prnp (Mmu)
- prnpb (prion protein b): implicated via orthology, IEA based on Prnp (Mmu)

Identifier: DOID:4249
Synonyms: cerebellar ataxia, progressive dementia, and amyloid deposits in CNS; cerebral amyloidosis with spongiform encephalopathy; Gerstmann-Straussler disease; Gerstmann-Straussler diseases; Gerstmann-Straussler inherited spongiform encephalopathy; Gerstmann-Straussler-Scheinker disease
Parent terms: is a dementia; is a prion disease; is a Nervous System Heredodegenerative Disorders
